# Mouse Motor Cortex-cross-species cluster-Astrocyte 1

Organism: Mus musculus
Source: Enrichr library Azimuth 2023
Set type: marker genes of a cell type
Resource: https://azimuth.hubmapconsortium.org/

Genes (9):
Igfbp5, Sdc4, Myoc, Ntsr2, Aqp4, Mlc1, Pla2g7, Id4, Gja1
